Disease: autosomal dominant limb-girdle muscular dystrophy type 2
Species: Drosophila melanogaster
Database: Alliance of Genome Resources disease annotations
Description: An autosomal dominant limb-girdle muscular dystrophy that has material basis in heterozygous mutation in the TNPO3 gene on chromosome 7q32.
Identifier: DOID:0110304
Synonyms: autosomal dominant limb-girdle muscular dystrophy type 1F; LGMD1F; muscular dystrophy limb-girdle type 1F
Parent terms: is a autosomal dominant limb-girdle muscular dystrophy
Evidence codes: IEA electronic annotation

Associated genes (1):
- Tnpo-SR (Transportin-Serine/Arginine rich): implicated, CEA (P{TRiP.JF02010}unspecified|P{UAS-hTNPO3.mut.HA}unspecified) PMID:34547132 | implicated via orthology, IEA based on TNPO3 (Hsa)
